# HIST1H2BN (H2B clustered histone 15)

Organism: Homo sapiens
Source: RegNetwork

Targets (1):
- BCCIP (BRCA2 and CDKN1A interacting protein)
